# U1 snRNA 3'-end processing

Organism: Aspergillus nidulans FGSC A4
Source: Gene Ontology annotations
Aspect: biological process
Evidence codes: IBA biological aspect of ancestor; IEA electronic annotation

Any process involved in forming the mature 3' end of a U1 snRNA molecule.

Genes annotated directly (3):
- ANIA_03812 (exosome non-catalytic core subunit SKI6): involved in, IEA
- ANIA_06111 (exosome non-catalytic core subunit RRP45): involved in, IBA; IEA
- ANIA_06244 (exosome non-catalytic core subunit RRP42): involved in, IBA

Identifier: GO:0034473
Synonyms: U1 snRNA 3' end processing
Parent terms: is a snRNA 3'-end processing
